presynaptic active zone cytoplasmic component
Homo sapiens, SynGO

GO term: GO:0098831

Annotated genes (19):
- BSN (bassoon presynaptic cytomatrix protein): PMID 9679147 (intacttissue, em, antibody); PMID 10340516 (intacttissue, em, antibody); PMID 9679147 (intacttissue, em, confocal, antibody)
- CTBP1 (C-terminal binding protein 1): PMID 22745816 (intacttissue, em, antibody); PMID 22745816 (intacttissue, em, antibody)
- CTBP2 (C-terminal binding protein 2): PMID 11163272 (intacttissue, em, antibody); PMID 22745816 (intacttissue, em, antibody); PMID 15728193 (intacttissue, em, antibody)
- CTNNA2 (catenin alpha 2): PMID 8909549 (intacttissue, em, antibody)
- CTNNB1 (catenin beta 1): PMID 8909549 (intacttissue, em, antibody)
- CTNND1 (catenin delta 1): PMID 12727444 (intacttissue, cultneuron, em, confocal, antibody)
- ERC1 (ELKS/RAB6-interacting/CAST family member 1): PMID 12391317 (intacttissue, cultneuron, em, confocal, generic, antibody)
- ERC2 (ELKS/RAB6-interacting/CAST family member 2): PMID 12391317 (intacttissue, cultneuron, em, confocal, generic, antibody); PMID 29439199 (cultneuron, hires, antibody)
- GUCY1B1 (guanylate cyclase 1 soluble subunit beta 1): PMID 12388603 (intacttissue, em, confocal, antibody); PMID 12388603 (intacttissue, em, antibody)
- IQSEC2 (IQ motif and Sec7 domain ArfGEF 2): PMID 19811534 (intacttissue, em, confocal, antibody)
- NR3C2 (nuclear receptor subfamily 3 group C member 2): PMID 21179518 (intacttissue, em, antibody)
- PCLO (piccolo presynaptic cytomatrix protein): PMID 21712437 (intacttissue, em, antibody); PMID 21712437 (intacttissue, em, antibody); PMID 31959215 (cultneuron, em, antibody)
- PPFIA3 (PPFI scaffold protein A3): PMID 29439199 (cultneuron, hires, antibody)
- RIMBP2 (RIMS binding protein 2): PMID 27671655 (cultneuron, em, hires, antibody)
- RIMS1 (regulating synaptic membrane exocytosis 1): PMID 9252191 (intacttissue, em, wffluo, antibody); PMID 27462810 (cultneuron, hires, antibody); PMID 27537483 (cultneuron, confocal, knockout, antibody)
- RIMS2 (regulating synaptic membrane exocytosis 2): PMID 9252191 (intacttissue, em, wffluo, antibody)
- STXBP1 (syntaxin binding protein 1): PMID 32494600 (intacttissue, hires, antibody)
- SYDE1;SYDE2: PMID 20176924 (intacttissue, hires, confocal, antibody)
- TSPOAP1;RIMBP3;RIMBP2;RIMBP3B;RIMBP3C: PMID 22174254 (intacttissue, hires, antibody)
